mature conventional dendritic cell differentiation
Homo sapiens, Gene Ontology annotations

The process in which antigen-activated dendritic cells acquire the specialized features of a mature conventional dendritic cell. Mature conventional dendritic cells upregulate the surface expression of MHC molecules, chemokine receptors and adhesion molecules, and increase the number of dendrites (cytoplasmic protrusions) in preparation for migration to lymphoid organs where they present antigen to T cells.

Identifier: GO:0097029
Parent terms: is a myeloid leukocyte differentiation; is a dendritic cell differentiation
Aspect: biological process
Evidence codes: IDA direct assay; IEA electronic annotation; IMP mutant phenotype; ISS sequence or structural similarity

Genes annotated directly (5):
- CCL19 (C-C motif chemokine ligand 19): involved in, ISS
- CCR7 (C-C motif chemokine receptor 7): involved in, ISS; IEA
- F2RL1 (F2R like trypsin receptor 1): involved in, IDA PMID:16478888; ISS; IEA
- PRTN3 (proteinase 3): involved in, IDA PMID:16478888
- TAOK3 (TAO kinase 3): involved in, ISS; IEA

Shown not to apply (1):
- LGALS9 (galectin 9): involved in, IMP PMID:25754930
